# MP_DECREASED_POSTERIOR_SEMICIRCULAR_CANAL_SIZE

Organism: Mus musculus
Source: MSigDB 2026.2.Mm, Mammalian Phenotype Ontology

small size of the posterior segment of the long bony tube of the labyrinth that is involved in the sense of balance

Members (6):
- Chd7 (chromodomain helicase DNA binding protein 7)
- Efnb2 (ephrin B2)
- Eya1 (EYA transcriptional coactivator and phosphatase 1)
- Hmx3 (H6 homeobox 3)
- Lrig3 (leucine-rich repeats and immunoglobulin-like domains 3)
- Zeb1 (zinc finger E-box binding homeobox 1)

Exact source: MP:0003164
